Organism: Caenorhabditis elegans
Source: Alliance of Genome Resources disease annotations
Evidence codes: IEA electronic annotation

Associated genes (1):
- pat-3 (Integrin beta pat-3): marker via orthology, IEA based on ITGB3 (Hsa)

Disease: Hantavirus hemorrhagic fever with renal syndrome
A viral infectious disease that is a hemorrhagic fever, located in kidney, has material basis in Orthohantavirus dobravaense, Orthohantavirus hantanense, Orthohantavirus puumalaense, or Orthohantavirus seoulense, which are carried and transmitted by rodents. The infection has symptom headache, has symptom fever, has symptom muscle pains, has symptom facial flush, has symptom petechiae, has symptom proteinuria, and has symptom renal failure.
Identifier: DOID:11266
Synonyms: epidemic hemorrhagic fever; hemorrhagic fever renal syndrome; hemorrhagic fever with renal syndrome; hemorrhagic nephroso nephritis; hemorrhagic nephrosonephritis; HFRS
Parent terms: is a syndrome; is a kidney disease; is a Viral Hemorrhagic Fevers; is a Hantavirus Infections
